3-demethylubiquinone 3-O-methyltransferase activity
Mus musculus, Gene Ontology annotations

Catalysis of the reaction: a 3-demethylubiquinone + S-adenosyl-L-methionine = a ubiquinone + S-adenosyl-L-homocysteine.

Identifier: GO:0120537
Parent terms: is a O-methyltransferase activity; is a S-adenosylmethionine-dependent methyltransferase activity
Aspect: molecular function
Evidence codes: IEA electronic annotation; ISO sequence orthology; ISS sequence or structural similarity

Genes annotated directly (1):
- Coq3 (coenzyme Q3 methyltransferase): enables, ISS; IEA; ISO
